Gene set: superficial stratum of p2B
Species: Mus musculus
Database: Enrichr library Allen Brain Atlas
Set type: genes expressed above or below the brain average in a brain structure
Resource: http://www.brain-map.org/

Up-regulated or higher (301):
Cxcl13 Bet1 Cmbl Retreg1 Nudcd2 Tap2 Spem1 Magt1 Mrgprf Pafah2 Tgfb1i1 Tespa1 Marchf1 Alg9 LOC81691 Bnip2 Iqcj Klhl1 Nhlh1 Mgp Pla1a Gsta3 Rnase4 Letm2 Scgb3a1
Ttc12 Fbxl4 Spon2 Tacr3 Adamts1 Fgl2 Hnf4g Fank1 Kcnh6 Pbx3 Muc13 Vwa1 Ret Hhat Fam184a Gch1 Itgb6 Pign Rhod Nek5 Lamb2 Krcc1 Rccd1 Fgd6 Ifrd2
Wdr25 Nutf2 Igsf10 Tesmin Lair1 Efcab5 SAA2-SAA4 Duoxa1 Slc10a1 P2ry10 F2r Enox2 Mfng Taar5 Cwc15 Sardh Eaf2 Stab1 Upk3a Pms1 Sbno2 Tmprss3 Itln1 C2cd3 Krt25
Vangl2 Il1f10 Il13ra1 Lmo2 Dppa4 Alppl2 Anxa1 Pik3c2a Myoc Ifitm3 Dpy19l4 Gfap Chrnb3 Peli2 Adh7 Asf1a Pabpc4l Hdc Mustn1 Aspn Zfyve19 Amhr2 Lat Mycbpap Tlr3
Or4k1 Spaca1 Lrrc3b Cst8 Zfp618 Fgf3 Nphp1 CSHL1 Dhrs7c F13b Slc6a16 Ccn1 Ggt1 Atg7 Myl9 Abca1 Dera Sv2c Zswim5 Slc6a12 Fbln1 Nek2 Eno4 Thbs1 Bend5
Ddc Retsat Pabpc4 Slain2 Slc6a3 Spata19 Muc20 Opn1mw Tnfrsf17 Kcns3 Lck Ntn1 Maoa Wdpcp Il13ra2 C6ORF211 Nkain4 CYP2F1 Mylk Ctps1 Mrc1 Art4 Pard6g Ovca2 En1
Il1rl1 Gmds Akr1b10 Rnase10 Cln3 UGT1A4 Ccnb1 Batf3 P2rx3 Iapp Fgf21 Drd2 Aadac Gabrp C21ORF62 Emp3 Spats1 Cfh Hmgcs2 Ttc23l Cd74 Aldh1l2 Isl2 Cox16 Dapl1
Chrm5 Igf2 Rcbtb2 Gpr82 Dusp19 Awat2 ZNF420 Ints9 Styxl1 Gys2 Lsm2 Gjd3 Icam2 Cgn Mboat1 Cdc42ep5 Tnk1 Btn2a2 G3bp1 Ctnna1 Colec12 Lap3 Nr1h3 Actl7b KIAA0020
Mtmr10 Cftr F2 Sema4d Isg20 Slc17a2 Rnase13 Icam4 Slc10a4 Zfp42 Fcrl5 Arg1 Otor Il21 Pax5 Dennd1b Spag1 Sycn Slc27a3 Spats2l Cpxm2 Vsx1 Lum Ephx3 Ccl19
Pip Serping1 Sstr1 Dppa5a Etaa1 Gpr65 Or5a1 Htr6 C5ORF28 Cabyr Ntsr1 Fcgrt Lyzl4 Notch3 Nupr1 Ghsr Aldh1a1 Spata4 Trim68 Pnpla2 Nrap Mageb16 Fbn1 Casq1 Nfil3
Ino80c Cdca7 Foxa1 Slc25a24 Tmem219 Ahnak Pts Ube3d Ugt1a1 Mfsd6l Sdc2 Gucy2c Rhebl1 Baiap2l1 Ung Vwce Sycp1 Matn1 Nup42 Chrna5 Cd200r1 Adgrv1 Kcnd3 Rpap2 Mageh1
Pah Arsk Snx20 Pold2 Cxcl12 Trp53i13 Lix1 Phospho2 Crip1 Chrdl1 Ankrd34b Lbh Slc13a3 Prmt7 Tgfbr1 Ldoc1 Slc18a2 Tmem132c Ccnd3 Vash2 Nat8b-ps Mthfd2 Asb11 Camsap1 Nudt1
Pitx2

Down-regulated or lower (300):
Abhd14a Abtb1 Acap3 Adam11 Add2 Adnp Adra1a Amd1 Amt Ankrd35 Apbb1 Apobr Ar Arhgap33 Atl2 Atp2b1 Bcl11a Bcorl1 Bhlhe40 Bsdc1 Bysl C11ORF57 C19ORF68 C1ORF21 C20ORF194
C2ORF44 C4ORF17 C4ORF50 C6ORF222 C7ORF25 C8ORF46 C9ORF173 Ca11 Cables1 Camk2b Camkk1 Camkk2 Caskin1 Cbfb Cbx6 Ccdc97 Cdc26 Cdca8 Cdh7 Cdk5 Cdk6 Chmp3 Chst8 Cklf Clcn1
Cnot8 Cntn3 Coch Col27a1 Coro2b Crim1 Ctnna2 Cyrib Dcaf8 Ddx6 Dgcr8 Hrh2 Dhx32 Dip2c Dlg5 Dnmt3a Dpp8 Dpy19l1 Drc10 Dusp4 Dusp9 Dync2i1 Dyrk1b E2f4 Ecel1
Ecscr Egln1 Ehmt1 Eif2s2 Eml1 Endou Ep300 Ets2 Evx1 Exoc1 Exoc8 Faah FCGR1A Fem1c Fibcd1 Foxn4 Fras1 Frmpd4 Fstl4 Gabpa Gabrg3 Gas2l1 Gas2l3 Glg1 Gnai3
Golga7b Gpc1 Grb14 Grm7 Gstm2 Gtf2a1 H1f3 Hdgfl2 Helz Hgs Hivep3 Hrh1 Igf2r Il1rapl1 Il22ra1 Ing2 Ipo5 Itpripl2 Jund Katnal2 Kcnab1 Kcnh7 Kcnj3 Kctd20 Kctd3
Khsrp Kif21b Krt82 Laptm4b Lig3 Limk1 Lin9 Lipt2 Lnx1 LOC102288414 Lrp8 Lrrc4 Lypd6 Map2k7 Map3k2 Map3k5 Marchf7 Mars2 Pcm1 Mbip Mcm7 Mdga2 Med10 Meis2 Mfsd12
Mga Mgat4b Midn Mnt Mgat2 Mphosph10 Msh6 Msl2 Mtmr3 Mtus2 Mybpc1 Myh9 Myo9b Nop58 Nptx2 Npvf Npy Nup153 Ogfrl1 Ophn1 Osbpl8 Otof Pak1ip1 Palm3 Pcdh7
Pcdha12 Pdp1 Penk Phc3 Phf13 Phf3 Pik3cb Pak1 Pla2g5 Plbd2 Plk5 Polh Polr2a Ppargc1b Ppp1r15b Ppp1r2 Ppp3ca Ppp3r1 Prdm10 Prdm16 Prpf18 Prpf38b Psmd8 Ptgfrn Ptk7
Qtrt1 Ralgapb Rassf3 Rbfox1 Rbm15 Rbm7 Reln Rev3l Rgs4 Rhbdl3 Rhot1 Rnf19b Rock1 Rps6ka2 Rrm1 Rtf1 Rtl3 Rtl5 Rufy1 Rxrg Safb Sdf2l1 Setd2 Sf3b1 Sh3gl1
Shank2 Slc12a6 Slc25a14 Slco1c1 Smad1 Smchd1 Smtnl2 Smyd3 Snn Snrnp40 Snw1 Socs3 Sowahb Spata22 Spock1 Spry2 Ss18 Sst St8sia4 Stim2 Stxbp5 Stxbp5l Styxl2 Susd2 Synj2bp
Taf11 Tapt1 Tbk1 Tctn2 Tesk1 Tk2 Tln2 Tm2d2 Tmem215 Tmod1 Tnfaip8 Tomm34 Tor2a Tpd52l2 Trhde Trim24 Trio Tsen34 Tsga10 Tspan7 Tubgcp2 Tubgcp6 Txlnb Ube2c Ube3c
Ube4b Ubtf Ubxn6 Upf3a Urm1 Usp36 Utp18 Utrn Vps45 Wdr33 Wnk2 Wnt8a Yipf3 Ythdc1 Zc3h11a Zcchc3 Zfp365 Zfp385b Zfp428 Zfp445 Zfp609 Zfp771 Zfp804a ZNF3 ZNF729
